xenobiotic transmembrane transporter activity
Saccharomyces cerevisiae S288C, Gene Ontology annotations

Enables the directed movement of a xenobiotic from one side of a membrane to the other. A xenobiotic is a compound foreign to the organism exposed to it. It may be synthesized by another organism (like ampicilin) or it can be a synthetic chemical.

Identifier: GO:0042910
Parent terms: is a transmembrane transporter activity
Child terms with annotated genes: ABC-type xenobiotic transporter activity (5)
Aspect: molecular function
Evidence codes: IEA electronic annotation; IMP mutant phenotype; ISS sequence or structural similarity

Genes annotated directly (5):
- AQR1 (Aqr1p): enables, IMP (has input quinidine) PMID:11922628; IMP (has input ketoconazole) PMID:11922628; IMP (has input crystal violet cation) PMID:11922628
- ERC1 (Erc1p): enables, IEA
- QDR2 (cation transporter): enables, IMP (has input quinidine) PMID:15215105; IMP (has input bleomycin) PMID:15649438; IMP (has input cisplatin) PMID:15649438
- SGE1 (Sge1p): enables, IMP (has input methyl methanesulfonate) PMID:9483795; IMP (has input crystal violet) PMID:9483795; IMP (has input ethidium bromide) PMID:9483795
- YDR338C (uncharacterized protein): enables, IEA; ISS PMID:12603313

Further genes annotated to more specific terms (5):
PDR18, PDR5, SNQ2, VMR1, YOR1
